Organism: Xenopus laevis
Source: Alliance of Genome Resources disease annotations
Evidence codes: IEA electronic annotation

Associated genes (2):
- dlg3.S (discs, large homolog 3 S homeolog): implicated via orthology, IEA based on DLG3 (Hsa)
- dlg3.L (discs, large homolog 3 L homeolog): implicated via orthology, IEA based on DLG3 (Hsa)

Disease: non-syndromic X-linked intellectual disability 90
A non-syndromic X-linked intellectual disability characterized by moderate to severe intellectual disability that has material basis in hemizygous mutation in the DLG3 gene on chromosome Xq13.1.
Identifier: DOID:0112041
Synonyms: DLG3-RELATED CONDITION; DLG3-related disorder; INTELLECTUAL DISABILITY, X-LINKED 90; MRX90; XLID90; X-linked intellectual developmental disorder 90
Parent terms: is a non-syndromic X-linked intellectual disability; is a X-linked recessive disease
